OLQDL(WBbt:0004439)
Caenorhabditis elegans, WormEnrichr library Anatomic Associations WormBase 2018

Set type: genes associated with an anatomical structure

Genes (37):
- npr-1 (Neuropeptide receptor npr-1)
- pcrg-1 (Parkin coregulated gene protein homolog)
- npr-2 (G-protein coupled receptors family 1 profile domain-containing protein)
- efhc-1 (DM10 domain-containing protein)
- jbts-14 (Transmembrane protein 237 homolog)
- daf-7 (Dauer larva development regulatory growth factor daf-7)
- ocr-4 (Ion transport domain-containing protein)
- clc-6 (Clc-like protein)
- tub-1 (Tubby protein homolog 1)
- bbs-5 (BBSome complex member bbs-5)
- tba-9 (Tubulin alpha chain)
- sox-3 (Transcription factor sox-3)
- che-2 (WD_REPEATS_REGION domain-containing protein)
- eat-20 (Abnormal pharyngeal pumping eat-20)
- dyrb-1 (Dynein light chain roadblock)
- osm-5 (Intraflagellar transport protein 88 homolog)
- che-13 (Intraflagellar transport protein che-13)
- eat-4 (Major facilitator superfamily (MFS) profile domain-containing protein;putative vesicular glutamate transporter eat-4)
- arl-6 (ADP-ribosylation factor-like protein 6)
- dylt-2 (Tctex1 domain-containing protein 2)
- unc-5 (Netrin receptor unc-5)
- goa-1 (Guanine nucleotide-binding protein G(o) subunit alpha)
- tyra-3 (G-protein coupled receptors family 1 profile domain-containing protein)
- arl-13 (ADP-ribosylation factor-like protein 13B)
- nphp-4 (uncharacterized protein)
- C33A12.4 (TFIP11)
- unc-103 (Cyclic nucleotide-binding domain-containing protein;Potassium voltage-gated channel unc-103)
- dyla-1 (DYnein Light chain, Axonemal p28 type)
- osm-9 (Ion transport domain-containing protein)
- dhc-3 (Dynein Heavy Chain)
- mapk-15 (Mitogen-activated protein kinase 15)
- pdfr-1 (Calcitonin receptor-like protein 1)
- atat-2 (Alpha-tubulin N-acetyltransferase 2)
- egl-43 (Zinc finger protein egl-43)
- tbb-4 (Tubulin beta-4 chain)
- nphp-1 (Nephrocystin-1-like protein)
- trpa-1 (Ion transport domain-containing protein;Transient receptor potential cation channel subfamily A member 1 homolog)
